Organism: Candida albicans SC5314
Source: Gene Ontology annotations
Aspect: biological process
Evidence codes: IEA electronic annotation

Genes annotated directly (1):
- DOM34: acts upstream of or within, IEA

GO term: nuclear-transcribed mRNA catabolic process, non-stop decay
The chemical reactions and pathways resulting in the breakdown of the transcript body of a nuclear-transcribed mRNA that is lacking a stop codon.
Identifier: GO:0070481
Synonyms: non-stop decay; non-stop mRNA decay; nonstop mRNA decay; nuclear-transcribed mRNA breakdown, non-stop decay; nuclear-transcribed mRNA catabolism, non-stop decay; nuclear-transcribed mRNA degradation, non-stop decay
Parent terms: is a nuclear-transcribed mRNA catabolic process
